Aortic Rupture
Homo sapiens, Harmonizome dataset DisGeNET Gene-Disease Associations

Link: https://www.disgenet.org/browser/0/1/0/C0003496
Set type: disease
Association: gene-disease associations curated from genetic association studies
Measurement: genetic association by data aggregation from genome-wide association and other genetic association studies

Genes (22):
- VPS51 (VPS51 subunit of GARP complex)
- SMAD3 (SMAD family member 3)
- PLK1 (polo like kinase 1)
- ADAMTS4 (ADAM metallopeptidase with thrombospondin type 1 motif 4)
- ATP7A (ATPase copper transporting alpha)
- FBN1 (fibrillin 1)
- CSF3 (colony stimulating factor 3)
- ADAMTS3 (ADAM metallopeptidase with thrombospondin type 1 motif 3)
- APOE (apolipoprotein E)
- KLF15 (KLF transcription factor 15)
- PRKCB (protein kinase C beta)
- RCAN1 (regulator of calcineurin 1)
- VKORC1 (vitamin K epoxide reductase complex subunit 1)
- ANGPT2 (angiopoietin 2)
- MMP2 (matrix metallopeptidase 2)
- MMP9 (matrix metallopeptidase 9)
- CXCL1 (C-X-C motif chemokine ligand 1)
- CCN2 (cellular communication network factor 2)
- AGT (angiotensinogen)
- CXCR2 (C-X-C motif chemokine receptor 2)
- STAT1 (signal transducer and activator of transcription 1)
- MAPK3 (mitogen-activated protein kinase 3)
